# hsa-miR-320a

Organism: Homo sapiens
Source: Harmonizome dataset TargetScan Predicted Conserved microRNA Targets
Set type: microRNA
Association: target gene-microRNA associations predicted using conserved miRNA seed sequences
Measurement: association by computational motif search

microRNA 320a. microRNAs (miRNAs) are short (20-24 nt) non-coding RNAs that are involved in post-transcriptional regulation of gene expression in multicellular organisms by affecting both the stability and translation of mRNAs. miRNAs are transcribed by RNA polymerase II as part of capped and polyadenylated primary transcripts (pri-miRNAs) that can be either protein-coding or non-coding. The primary transcript is cleaved by the Drosha ribonuclease III enzyme to produce an approximately 70-nt stem-loop precursor miRNA (pre-miRNA), which is further cleaved by the cytoplasmic Dicer ribonuclease to generate the mature miRNA and antisense miRNA star (miRNA*) products. The mature miRNA is incorporated into a RNA-induced silencing complex (RISC), which recognizes target mRNAs through imperfect base pairing with the miRNA and most commonly results in translational inhibition or destabilization of the target mRNA. The RefSeq represents the predicted microRNA stem-loop. [provided by RefSeq, Sep 2009] (NCBI Entrez Gene Database, 407037)

Genes (786):
RASA1, ARFIP1, ITPK1, KCNS3, MED21, SLC28A3, KIAA0825, RIT1, RBM24, TANC1, CCR7, CDH20, COPS2, MLLT3, DAZAP1, SPOPL, ARL8B, PLEKHA5, CDK13, BOD1L1, TIMM8B, NRK, DHX15, PLPPR1, NR2E3,
TSC22D4, SMARCD2, RCN2, ASH2L, CTSV, VDAC1, KDSR, NPAS2, PCDH19, CCDC152, KITLG, RAI2, BMPR1A, SLCO1A2, RGS9BP, PBX1, PBX3, SEC63, GNAI1, NKX2-4, NABP1, PTEN, GABPB1, GMCL1, OSTC,
LIMCH1, GOLGA1, TRIAP1, ZDHHC15, RAD21, EIF2B1, RAC1, BANP, MRFAP1, PRKAG2, C4orf33, IPO5, GLIS3, DCC, MN1, VPS37B, MTMR12, KIF26A, EREG, PCSK6, TAMALIN, QSOX2, AKAIN1, IGF2BP3, SNTB1,
ING5, HAS3, FOXQ1, CYRIB, DLX1, FANCF, ARMCX2, CDK6, TPM3, PALM2AKAP2, KDM7A, TMEM108, HECA, ZSWIM6, ARPP19, PHF1, HELZ, TGOLN2, MIER3, OLIG3, TRAPPC8, SCOC, LMO3, RAB3GAP2, MINDY2,
NCAPD3, MSI2, RUSF1, PCSK7, BMP6, LHFPL3, PLXNC1, RASSF8, LAMP1, CHIC1, SLC6A8, CKAP5, VIM, ZC3H12C, TSHZ3, ALKBH5, SFTA3, PARP8, PSMF1, POPDC1, N4BP1, FLRT3, NRN1, ZNF280C, EPO,
SECISBP2L, DLGAP4, KLHL36, ARF1, ZFP91, HEY1, IRF6, MYL12A, RCBTB2, ALG9, CNKSR2, PAK5, PRPS1, SUPT16H, NALF1, STUM, EYA3, PPP2R2C, WTAP, BMI1, COMMD3-BMI1, MAGOHB, SGCB, SLITRK3, RAP1A,
KIAA1549, RAPGEFL1, FAM8A1, DHDDS, DBN1, FHIP2A, SYNGR2, ANKRD13A, ATG14, EFS, RAD23B, IFT57, DNER, SASH1, VSTM4, HIVEP2, HSF5, MYEF2, STAG2, USP12, CTPS1, LNPK, STX3, CAPRIN1, FUS,
RANBP2, ARMC1, PYGO2, ELAPOR1, TMEM106B, ST6GAL2, USP44, NAP1L5, KLF13, DUSP16, EYA4, GTPBP2, PLK3, SMG7, TMEM47, SH2B3, ZNF3, RPL15, ATP2A3, WDTC1, VLDLR, SPTSSA, SNX16, ZC3H7B, CDH2,
NR2C2, HLTF, ZDHHC3, GSPT2, GPR107, C8orf88, SMIM15, ATF7IP2, SEMA3A, PRKG1, TWF1, CYTH1, MTSS1, ATL3, XPO1, WLS, ZIC3, ARPC5, HOXA10, MEX3B, MAP1LC3B, ZCCHC8, CREB5, DCAF10, PTGER3,
PIGK, DENND5B, LOXL3, YES1, DISP3, GSPT1, FRAS1, VPS39, MAPK8IP3, MAPK9, TOR1AIP2, TRAF7, SLC48A1, RETSAT, TOMM70, CBLN1, EIF4B, NONO, OLA1, CISD1, ST3GAL1, GHITM, KLHDC10, ATP6V1A, BLCAP,
CLASP1, RRP1B, RAB27A, ZNF652, PARD3B, PPP1R16B, PARD6B, EEF1AKMT2, SHMT1, SETD6, RAPH1, TFAP2B, TMEM64, EMILIN2, HNRNPH1, ANGPTL1, SMU1, TPD52L2, SLC17A5, CNOT4, LZTS3, RAB11A, AP3M1, SH3RF1, POLE4,
UBE2D3, ONECUT1, NDRG3, HSPA4, CALD1, PTPRB, SHTN1, HNRNPC, ERMN, C1QL3, SKIDA1, WAC, ECPAS, XKRX, CRYBG1, HACD3, WARS2, MTAP, MTDH, ADCYAP1, TENT4B, ZNF281, ESRRG, NRL, POLE3,
TBC1D15, NAA20, MRPS25, ENAH, PAN3, YWHAZ, POU2F2, IRAK2, MBD2, HOXB4, HIPK3, HS6ST1, TNKS2, YWHAQ, RETREG1, LRRFIP1, NXT2, SNTB2, NPC1, TANC2, CSNK1E, SALL2, CMPK1, PFKM, SHISA7,
RHOBTB3, LRRC4, CNOT7, SPCS2, PTBP3, TIPARP, MIER1, CEMIP2, SRSF7, GXYLT1, SOBP, KMT5B, GARIN3, MAGI1, JAKMIP3, S1PR1, CUX1, CMTM4, DICER1, MMP16, BMP3, MZT1, ELL2, SLC6A6, SATB2,
CHGA, NEDD4L, RBBP6, TPD52, SRRM1, UNC5A, GNE, CDC73, MEGF11, TMT1A, ATP11A, RXRA, SMAP1, RGS5, XIAP, THSD7A, CPEB3, LRRTM1, SDHC, SORBS2, CHMP4C, CPEB1, RBBP5, SH3KBP1, IPO7,
AGFG1, MMUT, MTRNR2L1, RNF150, SIX2, ARL5A, LMLN, ACTL6A, PARD6G, ZNF664, ZNF398, PRKAR1A, PCDH9, SH2D4B, ARHGEF39, SLC7A14, POU3F2, SELENON, YWHAG, TRIM32, LRP6, CBL, RAB39B, SENP5, SIAH2,
SAMD4A, USP14, TNKS, CLASP2, TC2N, CSNK1G3, ZNF512, CEP68, MYH10, TNPO1, C1GALT1, WWTR1, ABHD13, DIP2C, FOXM1, CHST8, RMDN3, PCSK1, SREK1IP1, SAT1, DNAJA2, RELL1, TRIM36, PCDHA1, PCDHA10,
PCDHA11, PCDHA12, GGCX, PCDHA13, PCDHA2, PCDHA9, FIGN, DMD, PCDHA3, PCDHA5, PCDHA4, PCDHA7, PCDHA6, PCDHA8, CTSB, PCDHAC1, PCDHAC2, FSD1L, PPM1H, AK4, SLC71A1, TUBA8, MYT1L, RBPJ, VKORC1L1,
SUZ12, TRABD2B, TRIM41, STK4, CLCN5, MAPK1IP1L, BICD2, APPL2, CYLD, FAM120C, CDKN1C, FAM135B, ADGRE5, TBX2, MDK, RAD9A, WDR1, IRAK3, YIPF5, TPBG, DCUN1D4, PDCD4, ELOVL6, UBXN4, CCDC117,
NEK9, BANF1, FBXW7, OSBPL3, KRIT1, PPP1R3F, DHX40, DCP1A, PLK2, TFCP2, HIF1AN, RAB14, KCMF1, ZFHX4, CANX, RUNX1, WDR3, CPD, APBA2, PHC1, PHOX2B, MSANTD4, THUMPD3, UNKL, PER2,
WNK1, SRGAP2, PPIL2, SORCS1, PRRG1, MYO10, SESTD1, WIPF3, ENPEP, GOLGA3, ZCCHC2, CRKL, BHLHE22, OXSR1, SLC25A12, VGLL3, MBLAC2, B3GALNT2, ATP13A3, ABCG1, SND1, RAB3D, CD59, GNAZ, RYR3,
KLLN, MEIS2, GOT2, SLC35C1, MGRN1, FXR1, SIN3A, TMEM167B, USP46, SMAP2, C17orf75, IGF1, YAF2, PTCHD1, SDK1, ARHGAP26, CYBRD1, KDM5A, CXCL14, FLNC, NR1D2, CALM3, AUTS2, PPP1R11, DPYSL3,
TNRC6C, NSMF, PID1, CAMTA1, ARHGAP44, E2F1, SOX4, TASOR, STIM2, CHTF8, TFAP2C, CNBP, NCDN, INSM1, YTHDF1, DCAF12, ID4, HIC2, PHF8, GLRA3, MEX3D, GPBP1, KCTD9, H3-3B, MID1,
PPP1CB, PDS5A, ITGB3, CBLL1, KAT6B, SPATA18, TSC22D3, STK24, B4GALT6, SUPT7L, MB21D2, SMARCC1, CERT1, TGFBR2, DTNA, BAK1, IDE, GMFB, SFMBT1, SMARCE1, ARID5B, TAOK1, CHFR, YIPF6, ETS2,
CHMP7, EPN2, TMEM121B, PLAG1, PDE12, NALF2, PLCG1, SERBP1, RNF125, SSPN, PPP2R5B, CACNG2, TLK2, EGR3, SKAP2, NLN, NUFIP2, POU3F1, PIK3R1, DESI2, AGPAT3, RBMS3, BCAP29, SYNCRIP, MOB3B,
MRTFB, LPIN3, ANKRD52, SHB, NIPA1, NAA40, ULK1, SESN2, HS2ST1, SUSD6, MTF1, ANKFY1, GPR88, RREB1, CAVIN1, MYRF, CRK, TMEM151B, SLC5A3, APBB2, NEXMIF, ETV1, ARL4A, E2F3, HAPLN1,
ENY2, ZFP36L1, GDAP1, FUT9, BAHD1, IL6R, DGKE, SLC25A36, AGPS, FBXO28, BCAT1, CCND2, DNAJC3, RSU1, EVI5, PHTF2, MMP19, BICDL2, MIDEAS, RELT, RAP2B, UBE2Z, MOB3C, TBL1X, KIF3C,
IKZF2, ACAP2, ZMIZ1, PAIP2B, RBM33, E2F7, VPS36, ATAD2B, LDLRAD4, PFKFB2, SMG1, FZD3, SAP30L, NRP1, SYT11, MCTS1, AIF1L, TNRC6B, ARHGAP5, CSRNP3, FAR1, ANKH, FAM199X, SMURF1, ACVR2B,
ITPRIPL2, WWC2, CALN1, TSC1, CSRNP2, MAPK1, FGF9, INO80D, ONECUT2, ZBTB33, TLL2, PELI2, PI15, EIF5A2, GRB2, ZNF516, FRMPD4, ATRX, C21orf91, TFCP2L1, PHIP, PDE4D, SCAI, SREK1, SPTLC2,
HYCC2, RAP2C, ZMAT3, LIN7C, ZDHHC21, RETREG2, PURB, TBL1XR1, KCTD2, RIMS4, TMCC1, GID4, TGFBR1, FAM117B, PDK3, ILDR2, POU2F1, ADGRL1, DIXDC1, PCGF5, GNS, PDE10A, MTCL2, DCBLD2, IGF1R,
HIPK2, NFIA, DNAJC16, MBNL3, SLC22A3, DOK6, SMAD4, ICMT, BRWD3, CNOT6, PGR, FOXO3, OTUD7B, SP1, PRTG, PCGF3, STRN, CNOT6L, BBX, PPARGC1B, HDAC4, NEGR1, AKT3, CREBRF, CYTH3,
CACNA1C, RUNX1T1, MEX3A, SF3B3, CACNA1E, ATF7, DLG2, NR3C1, SRRM4, MKLN1, TSPYL5

Link: http://www.targetscan.org/cgi-bin/targetscan/vert_70/targetscan.cgi?mirg=hsa-miR-320a
